Gene set: Increased Respiratory Quotient MP:0010378
Species: Mus musculus
Database: Enrichr library MGI Mammalian Phenotype Level 4 2024
Set type: genes associated with a phenotype
Resource: http://www.informatics.jax.org/

Genes (55):
Mapk8, Cox7a2l, Acot13, Lclat1, Slurp1, Kdm3a, Rapgef3, Ctf1, Ang, Fyb1, Mfsd2a, Dnal1, Kcnj3, Cpe, Creb3, Nmral1, Cep19, Ryr1, Caskin1, Fabp3, Npy6r, Dusp1, Trip6, Fto, Arhgef11,
Zbed6, Plin5, Prg2, Pnpla2, Nr2c2, Adck2, Bmal1, Sik3, Alkal2, Aprt, Fmo5, Apmap, Ncoa3, Nadk2, Med28, Ccny, Clic5, Fus, S100a6, Cav1, Il1r1, Prkar2b, Fgfr1, Cidec, Epm2a,
Tmem68, Immt, Ces1g, Spp1, Cx3cl1
